4-alpha-glucanotransferase activity
Candida albicans SC5314, Gene Ontology annotations

Catalysis of the transfer of a segment of a (1->4)-alpha-D-glucan to a new 4-position in an acceptor, which may be glucose or (1->4)-alpha-D-glucan.

Identifier: GO:0004134
Parent terms: is a hexosyltransferase activity
Aspect: molecular function
Evidence codes: IBA biological aspect of ancestor

Genes annotated directly (1):
- GDB1 (bifunctional 4-alpha-glucanotransferase/amylo-alpha-1,6-glucosidase): enables, IBA
